Organism: Homo sapiens
Source: Enrichr library ARCHS4 TFs Coexp
Set type: genes whose expression correlates most with the named gene across public RNA-seq samples
Resource: http://amp.pharm.mssm.edu/archs4

Genes (299):
AAAS, ABTB2, AC010091.1, AC010900.2, AC084219.2, AC115617.2, ACCSL, ACTL8, ADAD1, ADAD2, AGK, AMBRA1, ANGPT2, API5, ARB2BP, ASF1A, ASS1P11, ASTL, AURKA, B3GNT2, BCL2L10, BMP15, BMP6, BOD1, BTG4,
C11orf40, C6orf52, CARMIL1, CATSPERT, CCDC148, CCDC15, CCDC27, CCM2L, CCNB3, CCNJ, CCNP, CDCA2, CDH9, CDK7, CFAP107, CFAP58, CIAPIN1P, CNBD1, CNN3, COPS8, COX5BP6, CTB-50E14.5, CTD-3141N22.1, CUL5, CYTH2,
DCAF7, DCDC2, DDX10, DLGAP5, DMRTB1, DNAI7, DNAJB4, DNMT1, DOP1A, DPPA3, DPPA5, EBLN1, EDAR, EIF4E1B, EIF4ENIF1, ENTREP1, ERCC6, ESCO2, ESRP1, EZHIP, F2RL2, FAM13A, FAM220A, FAM228A, FAUP2,
FBXO5, FBXO6, FBXW12, FDPSP8, FRG2C, GAB1, GABRR3, GDAP1, GDF9, GEMIN5, GIT2, GMNC, GNA14, GPHA2, GPR39, GRIP1, GSTA4, GTF2A1L, GYG1, H1-1, H1-8, HAP1, HENMT1, HERC6, HNRNPA1P8,
HPF1, HSF2BP, IGSF10, INTS9, IPO8, IQUB, IRS4, IWS1, JARID2, KCNK9, KDM1B, KHDC3L, KIFBP, KLHL11, KLHL15, KMT2C, KPNA2, KPNA7, LDHAL6A, LIMA1, LRRC3B, MAEL, MASP1, MICAL2, MKRN6P,
MOS, MTMR3, MTND2P40, MYLIP, MYNN, MYO1H, NAA11, NAA35, NANOS1, NCAPD2P1, NEIL3, NEK1, NLRP11, NLRP13, NLRP14, NLRP2, NLRP4, NLRP5, NLRP8, NOC3L, NPAT, NPM2, NUP133, OOEP, OOSP1,
OOSP2, OR8G5, OTX2, PABPN1L, PADI6, PAIP1, PARL, PATL2, PAXIP1, PCDHB2, PCNA, PCNPP3, PCP4L1, PDE6C, PDE8B, PHEX, PHF8, PHTF1, PIAS1, PIWIL3, PLAGL2, PLEK2, PLEKHG1, PNLDC1, POLD3,
POLR2M, PPRC1, PRDM10, PROSER1, PTTG1, RBM46, REC114, RLF, RND3, RNF111, RNF19BPY, RNF34, RNF38, RP1-253B10.1, RP11-17M15.2, RP11-19G24.1, RP11-21M7.2, RP11-317B7.2, RP11-382M14.1, RP11-446H18.1, RP11-476C8.2, RP11-477E3.2, RP11-492D6.3, RP11-528A10.1, RP11-552O4.2,
RP11-576C2.1, RP11-638I8.1, RP11-673D15.8, RP11-697H9.5, RP11-723O4.6, RP11-724O16.1, RP11-748H22.1, RP3-454G6.2, RTTN, SASS6, SAXO1, SDHDP6, SEC22A, SERINC4, SETD1B, SH2D4A, SIN3A, SKP2, SLC19A2, SLC35G1, SLC38A8, SLC6A5, SNAPIN, SOHLH2, SPDL1,
SPDYC, SSBP2, SUPT20HL2, SUPV3L1, SVOPL, SYCP2, TACC3, TAF1A, TAS2R5, TAS2R6P, TAX1BP1, TCL1A, TDP1, TDRD1, TECTA, TENT4A, TET3, TIAM1, TICRR, TLE6, TMEM131L, TMEM217, TMEM252, TOPAZ1, TPRXL,
TPTE2, TRAV17, TRIM59, TRIM6, TRIM77, TRPC7, TTK, TTLL4, TUBB7P, TUBB8, TUBB8B, TUBB8P10, TUBB8P11, TUBB8P6, TUBB8P7, TUBB8P8, TUBB8P9, TUBBP5, TULP3, UBE2Q2, UCMA, UNC13C, UNKL, USP10, USP2,
WDFY1, WEE2, XDH, ZAR1, ZAR1L, ZHX3, ZNF142, ZNF215, ZNF221, ZNF223, ZNF226, ZNF227, ZNF235, ZNF280C, ZNF585A, ZNF606, ZNF780A, ZNF808, ZNF840P, ZP1, ZP2, ZP3, ZP4, ZSWIM3

Gene list: ZNF155 human tf ARCHS4 coexpression
